# neurosecretory neuron

Organism: Drosophila melanogaster
Source: FlyBase phenotype annotations (phenotypic class, or the anatomical structure affected)

Any neuron (FBbt:00005106) that is capable of some hormone secretion (GO:0046879).

Genes whose perturbation gives this phenotype (2):
- rk (rickets): rk<4> PMID:19118171
- Delta (delta): Delta<unspecified> (embryonic stage) PMID:21901108

Further genes annotated to more specific terms (147):
18w, Abd-B, acj6, ago, AGO1, AkhR, Ance-3, Antp, ap, arm, Atf-2, Atpalpha, Atx2, babos, brat, brm, Brr2, bsk, Bx, CadN, CaMKI, Cap-D2, cas, CG42260, Clk,
cry, Ctr9, Cul1, cyc, CycE, CycT, D, dap, Dcr-1, dimm, disco, dock, drosha, drpr, Dscam1, E2f1, eya, fand, Fas2, Fbxl4, Fer2, Fili, fkh, Fmr1, FoxP,
fru, fuss, Galphas, gbb, gl, GLaz, glu, grh, gt, ham, Hr39, Hr51, ind, jing, kn, kug, kuz, lbe, Lkr, LpR1, lush, Mad, mam, mir-210, mir-263b,
mira, mop, mt:ATPase6, mute, N, nab, nAChRalpha6, neur, Nlg4, Nmnat, norpA, Nos, Notum, NPFR, Nrg, nrm, nub, numb, Nup358, Or42a, Or47b, Or83c, Orco, orion, Osi8,
park, pasha, Pc, Pcl, Pdf, Pdfr, pdm3, pea, per, Pink1, Pka-R1, plum, ppk23, Prp8, Psc, psidin, Rac1, Rcc1, Rh7, rho, rn, RNaseZ, Rnb, robo1, robo3,
S, Sce, Scm, Sema1a, seq, shep, sim, skl, sli, Snmp1, so, sol, sqz, sti, Strip, Surf6, svp, tin, Ubx, wit, Wnt5, wor

Identifier: FBbt:00005130
Synonyms: neurosecretory cell; NSN
Parent terms: is a neuron
Child terms with annotated genes: Pdf neuron (18); endocrine neuron (49); Ilp7 neuron (1); sNPF neuron (56); corazonin neuron (3); adult neurosecretory neuron (76); larval neurosecretory neuron (69); CCAP neuron (1); neurosecretory cell of brain (48); Leucokinin neuron (3)
